Organism: Gallus gallus
Source: Gene Ontology annotations
Aspect: biological process
Evidence codes: IEA electronic annotation

Genes annotated directly (1):
- LRP4 (LDL receptor related protein 4): involved in, IEA

Further genes annotated to more specific terms (1):
- CDH2 (cadherin 2)

GO term: postsynaptic membrane assembly
The aggregation, arrangement and bonding together of a set of components to form a postsynaptic membrane, a specialized area of membrane facing the presynaptic membrane on the tip of the nerve ending and separated from it by a minute cleft (the synaptic cleft).
Identifier: GO:0097104
Synonyms: post-synaptic membrane assembly
Parent terms: is a postsynaptic membrane organization; is a membrane assembly; part of postsynapse assembly
Child terms with annotated genes: neuroligin clustering involved in postsynaptic membrane assembly (1)
